# nls-bearing protein import into nucleus

Organism: Homo sapiens
Source: Harmonizome dataset GO Biological Process Annotations
Set type: biological process
Association: gene-biological process associations from curated gene annotations
Measurement: association by literature curation

The directed movement of a protein bearing a nuclear localization signal (NLS) from the cytoplasm into the nucleus, across the nuclear membrane. (Gene Ontology, GO_0006607)

Genes (14):
KPNA1 CBLB KPNA5 KPNB1 IPO5 NCKIPSD KPNA2 TRPS1 KPNA6 DAG1 KPNA3 FYB1 RERE KPNA4

Link: http://amigo.geneontology.org/amigo/term/GO:0006607
